EIF2AK4 (Homo sapiens): relations recorded in curated interaction databases

EIF2AK4 interacts with AARSD1 (IntAct) [PMID 25036637]; AK9 (BioGRID) [PMID 33961781]; ALDH3B1 (BioGRID) [PMID 33961781]; ARRB2 (IntAct/BioGRID) [PMID 17620599]; BAG2 (IntAct) [PMID 25036637]; C6orf141 (IntAct/BioGRID) [PMID 28514442, 33961781]; CACYBP (IntAct) [PMID 25036637]; CAPN2 (BioGRID) [PMID 33961781]; CCNF (BioGRID) [PMID 36114006]; CDC16 (BioGRID) [PMID 33961781]; CDC37 (IntAct) [PMID 25036637]; CIB2 (BioGRID) [PMID 33961781]; COP1 (BioGRID) [PMID 37689310]; CROT (IntAct/BioGRID) [PMID 26186194, 28514442, 33961781]; CRYL1 (IntAct/BioGRID) [PMID 28514442, 33961781]; DEF8 (IntAct/BioGRID) [PMID 28514442, 33961781]; DHDH (BioGRID) [PMID 33961781]; DNAJA2 (BioGRID) [PMID 33961781]; DUSP16 (BioGRID) [PMID 33961781]; EEF1AKMT3 (BioGRID) [PMID 33961781]; EIF2A (IntAct) [PMID 22268531]; EIF3F (BioGRID) [PMID 36736316]; EN1 (BioGRID) [PMID 33961781]; EWSR1 (IntAct) [PMID 16189514]; FAM153B (BioGRID) [PMID 26186194, 33961781].
EIF2AK4 interacts with FBXW7 (BioGRID) [PMID 33658012]; FTL (BioGRID) [PMID 33961781]; GCN1 (BioGRID) [PMID 36638793]; GGNBP1 (BioGRID) [PMID 15892049]; HDLBP (BioGRID) [PMID 36244648]; HNRNPL (BioGRID) [PMID 28611215]; ITGB1 (IntAct/BioGRID) [PMID 30021884]; KIF14 (BioGRID) [PMID 31586073]; KLHL14 (BioGRID) [PMID 33961781]; KLHL34 (BioGRID) [PMID 33961781]; LRPPRC (IntAct/BioGRID) [PMID 26496610]; LRRC31 (BioGRID) [PMID 33005030]; MAGEA9 (BioGRID) [PMID 33961781]; MAGEA9B (BioGRID) [PMID 33961781]; MATR3 (IntAct/BioGRID) [PMID 26496610]; MDM4 (IntAct/BioGRID) [PMID 28514442, 33961781]; MLF1 (IntAct) [PMID 25036637]; MLF2 (IntAct) [PMID 25036637]; NUDCD3 (IntAct) [PMID 25036637]; NUP210P1 (BioGRID) [PMID 33961781]; PALM2AKAP2 (IntAct/BioGRID) [PMID 28514442, 33961781]; PGM2L1 (BioGRID) [PMID 33961781]; PIPSL (BioGRID) [PMID 33961781]; PLEKHA4 (BioGRID) [PMID 31091453]; PPP1CA (IntAct/BioGRID) [PMID 26186194, 27880917, 28514442, 33961781].
EIF2AK4 interacts with PPP1CC (IntAct/BioGRID) [PMID 26186194, 27880917, 28514442, 33961781]; PPP4R1L (BioGRID) [PMID 33961781]; PRPS2 (BioGRID) [PMID 33961781]; PSMC3 (IntAct/BioGRID) [PMID 28514442, 33961781]; PSMD2 (IntAct) [PMID 25036637]; PTGES3L-AARSD1 (IntAct) [PMID 25036637]; PUDP (BioGRID) [PMID 33961781]; RAF1 (BioGRID) [PMID 36244648]; S100P (BioGRID) [PMID 33961781]; SMAD1 (BIND/HPRD) [PMID 15761153]; SMAD4 (BIND/BioGRID/HPRD) [PMID 15761153, 31932471]; STIP1 (IntAct) [PMID 25036637]; SUGT1 (IntAct) [PMID 25036637]; TARS1 (BioGRID) [PMID 26344197]; TGFBR1 (BIND/HPRD) [PMID 15761153]; TGM2 (BioGRID) [PMID 33961781]; TIPARP (BioGRID) [PMID 35439318]; TKT (IntAct/BioGRID) [PMID 28514442, 33961781]; TMPO (BioGRID) [PMID 28902428]; TNIP2 (BioGRID) [PMID 27609421]; TNRC6A (BioGRID) [PMID 28813667]; TRAP1 (BioGRID) [PMID 24113185]; TRIM67 (BioGRID) [PMID 36215168]; UBXN6 (BioGRID) [PMID 33961781]; USP46 (IntAct/BioGRID) [PMID 19615732].
EIF2AK4 interacts with VIRMA (BioGRID) [PMID 29507755]; ZRANB1 (BioGRID) [PMID 35944360].